sex comb development (GO:0045498)
Drosophila melanogaster, FlyEnrichr library GO Biological Process 2018

Set type: genes annotated to a Gene Ontology biological process

Genes (10):
- Asx (Additional sex combs)
- Cdk8 (Cyclin-dependent kinase 8)
- CycC (Cyclin C)
- dsx (doublesex)
- kto (kohtalo)
- MED17 (Mediator complex subunit 17)
- Sce (Sex combs extra)
- Scr (Sex combs reduced)
- skd (skuld)
- Utx (Utx histone demethylase)
